Structure: renal cortex (part 2 of 2)
Species: Mus musculus
Database: Alliance of Genome Resources curated wild-type expression
Identifier: EMAPA:17952
Parent terms: part of metanephros
Child terms with annotated genes: cortical renal tubule (630); renal vesicle (193); comma-shaped body (168); nephrogenic zone (1502); s-shaped body (370); capillary loop renal corpuscle (172); maturing renal corpuscle (341); developing vasculature of renal cortex (2); cortical collecting duct (233); renal cortical interstitium (219); renal cortical vasculature (77); mature renal corpuscle (312); maturing nephron (838); early tubule (1307); developing capillary loop stage nephron group (728); late tubule (1660); juxtaglomerular complex (31); renal cortical lymphatics (1); kidney outer cortex (1); kidney cortex peritubular capillary (1); juxtamedullary cortex (1)
Aspect: anatomical structure
Further genes annotated only to more specific terms: 1580

Genes expressed here, continued:
- Steap2: (TS26, RNA in situ)
- Rps6ka6: (TS23, RNA in situ) PMID:21267068; (TS21, RNA in situ) PMID:12711546
- Yars2: (TS23, RNA in situ) PMID:21267068
- Tpr: (TS23, RNA in situ) PMID:21267068
- Kcnj16: (TS26, RNA in situ)
- Mapk3: (TS21, immunohistochemistry) PMID:35216141
- Muc20: (TS28, RNA in situ); (TS26, RNA in situ)
- Hsd3b5: (TS26, RNA in situ); (TS28, RNA in situ)
- Pdgfc: (TS23, RNA in situ) PMID:21267068
- Bpnt2: (TS26, knock-in reporter) PMID:18695242
- Stx3: (TS25, immunohistochemistry) PMID:10469351
- Glud1: (TS26, RNA in situ)
- Igfbp5: (TS26, RNA in situ) PMID:16498405
- Uqcrh: (TS23, RNA in situ) PMID:21267068; (TS28, RNA in situ)
- Slc12a1 (solute carrier family 12, member 1): (TS26, RNA in situ); (TS28, northern) PMID:7573490; 4 more
- Cpap: (TS23, RNA in situ) PMID:21267068
- Slc9a8: (TS28, RNA in situ)
- Hey2: (TS23, RNA in situ) PMID:21267068
- Scnn1b: (TS23, RNA in situ); (TS28, RNA in situ); 1 more
- Atad1: (TS23, RNA in situ) PMID:21267068
- Smad9 (SMAD family member 9): (TS24, knock-in reporter) PMID:16765933
- Adamts1: (TS26, RNA in situ)
- Arhgap24: (TS28, RNA in situ); (TS26, RNA in situ)
- Sigirr: (TS23, RNA in situ)
- Ndrg1: (TS22, RNA in situ) PMID:10381566
- Podxl (podocalyxin-like): (TS26, RNA in situ) PMID:16498405; (TS26, RNA in situ); 1 more
- Rcc1: (TS26, RNA in situ); (TS28, RNA in situ)
- Fzd10: (TS28, knock-in reporter)
- Myh11: (TS28, RNA in situ); (TS23, RNA in situ)
- Atad5: (TS23, RNA in situ) PMID:21267068
- Fgfrl1: (TS23, RNA in situ) PMID:21267068
- Extl3: (TS23, RNA in situ) PMID:21267068; (TS26, RNA in situ)
- Nid2: (TS25, RNA in situ) PMID:15162516; (TS23, RNA in situ)
- Dnmt3b: (TS23, RNA in situ) PMID:21267068
- Dao: (TS23, RNA in situ) PMID:21267068
- Slc3a1: (TS28, RNA in situ); (TS23, RNA in situ); 1 more
- Txnl4a: (TS23, RNA in situ) PMID:21267068
- Cpb2: (TS23, RNA in situ)
- Bsnd: (TS26, RNA in situ); (TS28, RNA in situ); 1 more
- Aqp1: (TS28, RNA in situ); (TS23, immunohistochemistry); 1 more
- Notch2: (TS24, RNA in situ) PMID:11171333
- Dcn: (TS26, RNA in situ); (TS28, RNA in situ)
- Ppm1g: (TS28, knock-in reporter)
- Rbm47: (TS26, RNA in situ); (TS28, RNA in situ)
- Arap1: (TS23, RNA in situ) PMID:21267068
- Pax2: (TS22, RNA in situ) PMID:10021334; (TS23, RNA in situ) PMID:21267068; 2 more
- Lyar: (TS23, RNA in situ) PMID:21267068
- Bach2os: (TS23, RNA in situ)
- Slc2a2: (TS28, RNA in situ); (TS26, RNA in situ)
- 9230110F11Rik: (TS23, RNA in situ)
- Slc6a20b: (TS28, RNA in situ); (TS23, RNA in situ); 1 more
- Slc35a3: (TS26, RNA in situ); (TS28, RNA in situ)
- Chst13: (TS26, RNA in situ) PMID:15953540
- Ly6a (lymphocyte antigen 6 family member A): (TS28, RNA in situ); (TS23, RNA in situ); 1 more
- Wt1: (TS23, RNA in situ) PMID:8382938; (TS23, RNA in situ); 4 more
- Macrod2: (TS22, RNA in situ) PMID:17586838
- Stac2 (SH3 and cysteine rich domain 2): (TS26, RNA in situ)
- Pla2g2f: (TS28, RNA in situ)
- Fiz1: (TS23, RNA in situ) PMID:21267068
- Gas1: (TS26, RNA in situ)
- Mgst1: (TS26, RNA in situ)
- Jag1: (TS23, RNA in situ); (TS24, RNA in situ) PMID:11171333
- Hmga2: (TS22, RNA in situ) PMID:9824208
- Nts: (TS23, RNA in situ)
- Sall3: (TS21, RNA in situ) PMID:11231076
- Sfi1: (TS26, RNA in situ)
- Fxn: (TS28, RNA in situ) PMID:9241270
- Hoxc9: (TS23, RNA in situ) PMID:1723949; (TS25, RNA in situ) PMID:1723949
- Ptgs2 (prostaglandin-endoperoxide synthase 2): (TS28, RNA in situ) PMID:35037469
- Tipin: (TS23, RNA in situ) PMID:21267068
- Glmp: (TS28, northern) PMID:11444019
- Capg (capping actin protein, gelsolin like): (TS23, RNA in situ)
- Heyl: (TS23, RNA in situ)
- Krt8: (TS26, RNA in situ)
- Wnt9b: (TS28, RNA in situ); (TS27, RNA in situ); 2 more
- Emcn: (TS26, RNA in situ) PMID:16498405
- Orc6: (TS23, RNA in situ) PMID:21267068
- Phf19: (TS23, RNA in situ) PMID:21267068
- Smad4: (TS23, RNA in situ) PMID:14656760
- Cfh: (TS28, RNA in situ); (TS26, RNA in situ)
- Cd83: (TS28, RNA in situ)
- Prodh2: (TS28, RNA in situ); (TS23, RNA in situ); 1 more
- Cited1: (TS23, RNA in situ) PMID:21267068
- Adh1: (TS28, RNA in situ)
- Adam11: (TS28, RNA in situ) PMID:12088751
- Rhno1: (TS23, RNA in situ) PMID:21267068
- Timeless: (TS22, RNA in situ) PMID:10963667
- Slco4c1: (TS23, RNA in situ); (TS23, RNA in situ) PMID:21267068; 1 more
- Gad1: (TS28, RNA in situ)
- Rhpn1: (TS26, RNA in situ) PMID:16498405; (TS23, RNA in situ)
- Slc23a1: (TS26, RNA in situ) PMID:28177761; (TS28, RNA in situ); 1 more
- Nes (nestin): (TS26, RNA in situ); (TS28, RNA in situ)
- Nt5dc2: (TS23, RNA in situ) PMID:21267068
- Adamts16: (TS26, RNA in situ); (TS28, RNA in situ)
- Idh3a (isocitrate dehydrogenase 3 (NAD+) alpha): (TS26, RNA in situ)
- Vav3: (TS28, RNA in situ)
- Abtb3: (TS23, RNA in situ) PMID:21267068
- Cpt1a (carnitine palmitoyltransferase 1a, liver): (TS26, RNA in situ)
- Fzd8: (TS28, knock-in reporter)
- Eif3m: (TS23, RNA in situ) PMID:10568747
- Hras: (TS28, immunohistochemistry) PMID:16467383
- Rad54l: (TS23, RNA in situ) PMID:21267068
- Cap2: (TS23, RNA in situ)
- Cyp4a12b: (TS28, RNA in situ)
- Znrd2: (TS23, RNA in situ) PMID:21267068
- Slc47a1: (TS26, RNA in situ); (TS28, RNA in situ)
- Ctnnd1: (TS26, RNA in situ)
- Ctsb (cathepsin B): (TS23, RNA in situ)
- Smad6: (TS23, RNA in situ) PMID:14656760
- Gas6: (TS23, RNA in situ)
- Grpel1 (GrpE-like 1, mitochondrial): (TS23, RNA in situ) PMID:21267068
- Lama1: (TS22, immunohistochemistry) PMID:14697343; (TS26, RNA in situ); 1 more
- Wnt4: (TS25, RNA in situ); (TS27, RNA in situ); 3 more
- Mfap2: (TS23, RNA in situ)
- Slc10a6: (TS26, RNA in situ)
- Bora: (TS23, RNA in situ) PMID:21267068
- Ptger1: (TS28, knock-in reporter)
- Dll4: (TS28, knock-in reporter) PMID:15923152
- Nmral1 (NmrA-like family domain containing 1): (TS23, RNA in situ) PMID:21267068
- Aqp8: (TS28, RT-PCR) PMID:9388476
- Emb: (TS21, immunohistochemistry) PMID:41673303
- Plat: (TS26, RNA in situ); (TS28, RNA in situ)
- Pnp: (TS23, RNA in situ) PMID:21267068
- Nr3c1: (TS28, RT-PCR) PMID:30698747
- Snrpa1: (TS26, RNA in situ); (TS28, RNA in situ)
- Gpsm3: (TS23, RNA in situ)
- Cbx1: (TS23, RNA in situ) PMID:21267068
- Nebl: (TS23, RNA in situ)
- Wnt11: (TS27, RNA in situ); (TS26, RNA in situ)
- Ptprk: (TS26, RNA in situ) PMID:9510027
- Mecom: (TS26, RNA in situ)
- Zfp219: (TS23, RNA in situ) PMID:21267068
- Hipk2 (homeodomain interacting protein kinase 2): (TS26, RNA in situ)
- Gcnt1: (TS23, RNA in situ); (TS28, RNA in situ); 1 more
- Rcc2: (TS23, RNA in situ) PMID:21267068
- S100a10: (TS26, RNA in situ)
- Aadat: (TS28, RNA in situ); (TS26, RNA in situ)
- Rarres2: (TS23, RNA in situ)
- Tbc1d14: (TS26, RNA in situ)
- Gskip: (TS28, RT-PCR) PMID:26582204; (TS28, western) PMID:26582204
- Bicc1: (TS28, immunohistochemistry) PMID:24594709; (TS28, immunohistochemistry) PMID:22641646; 1 more
- H1f6: (TS23, RNA in situ) PMID:21267068
- Entpd5: (TS23, RNA in situ); (TS28, RNA in situ)
- Eya4: (TS23, RNA in situ)
- Bbx: (TS23, RNA in situ) PMID:21267068
- Eda2r: (TS28, immunohistochemistry) PMID:40650197
- Pdha1: (TS28, RNA in situ); (TS26, RNA in situ)
- Slc16a7: (TS28, RNA in situ); (TS26, RNA in situ)
- Rassf9: (TS26, RNA in situ)
- Sorl1: (TS26, RNA in situ)
- Stau2: (TS23, RNA in situ) PMID:21267068
- Nkx3-1: (TS23, RNA in situ)
- B4galt6: (TS28, RNA in situ); (TS23, RNA in situ) PMID:21267068; 1 more
- Nedd9: (TS23, RNA in situ) PMID:21267068
- Rdh10: (TS22, RNA in situ) PMID:17849458
- Magi2: (TS23, RNA in situ)
- Tie1 (tyrosine kinase with immunoglobulin-like and EGF-like domains 1): (TS22, knock-in reporter) PMID:14517396
- Prkd1: (TS22, RNA in situ) PMID:16377259
- Atl2: (TS23, RNA in situ) PMID:21267068
- Cse1l: (TS23, RNA in situ) PMID:21267068
- Tmt1b (thiol methyltransferase 1B): (TS23, RNA in situ); (TS28, RNA in situ)
- Peg3: (TS23, RNA in situ)
- Fgf20: (TS23, RNA in situ)
- Echs1: (TS23, RNA in situ) PMID:21267068
- Gria1: (TS27, RNA in situ) PMID:39639083; (TS28, RNA in situ) PMID:39639083; 1 more
- Klhdc8a: (TS28, RNA in situ)
- Sox9: (TS23, RNA in situ); (TS27, RNA in situ)
- H2-T11-ps: (TS23, RNA in situ); (TS25, RNA in situ)
- Gm3134: (TS23, RNA in situ)
- Clu: (TS28, RNA in situ); (TS26, RNA in situ)
- Slc43a2: (TS26, RNA in situ)
- Pi15 (peptidase inhibitor 15): (TS26, RNA in situ) PMID:16498405
- Tead2: (TS23, RNA in situ) PMID:9671946
- 1810055G02Rik: (TS23, RNA in situ) PMID:21267068
- Tpd52: (TS23, RNA in situ) PMID:21267068
- Unc5cl: (TS23, RNA in situ)
- Bmp2: (TS26, RNA in situ); (TS23, RNA in situ)
- Eif2s1: (TS23, RNA in situ) PMID:21267068
- Wdr31: (TS23, RNA in situ) PMID:21267068
- Angpt1: (TS27, RNA in situ) PMID:10446940
- Slco1a6 (solute carrier organic anion transporter family, member 1a6): (TS28, RNA in situ); (TS26, RNA in situ)
- Etv4: (TS23, RNA in situ)
- Maz: (TS22, RNA in situ) PMID:29432158; (TS24, RNA in situ) PMID:29432158
- Casp4: (TS23, RNA in situ)
- Nphs2: (TS28, western) PMID:16177003; (TS28, RNA in situ); 2 more
- Uqcrc1: (TS28, RNA in situ); (TS26, RNA in situ)
- Slc12a8: (TS28, RNA in situ); (TS26, RNA in situ)
- Epcam: (TS27, immunohistochemistry) PMID:18025791; (TS23, RNA in situ) PMID:21267068; 1 more
- Slc6a15: (TS26, RNA in situ); (TS28, RNA in situ)
- Npy: (TS27, RNA in situ); (TS23, RNA in situ)
- Map3k7: (TS26, RNA in situ)
- Pdgfra: (TS23, RNA in situ); (TS26, RNA in situ)
- Gfra1: (TS23, RNA in situ) PMID:21267068
- Foxi1: (TS23, RNA in situ); (TS26, RNA in situ); 1 more
- Slc22a19: (TS28, RNA in situ); (TS26, RNA in situ)
- Ide: (TS23, RNA in situ) PMID:21267068
- Mki67: (TS25, immunohistochemistry) PMID:30189195
- Pou3f1: (TS23, RNA in situ)
- Mtmr7: (TS23, RNA in situ)
- B3galt5: (TS28, knock-in reporter)
- Dock5: (TS23, RNA in situ) PMID:21267068
- Malrd1: (TS28, RNA in situ) PMID:23747249; (TS23, RNA in situ) PMID:23747249; 1 more
- Fn1: (TS21, immunohistochemistry) PMID:41673303
- Stk16: (TS21, RNA in situ) PMID:9817935; (TS26, RNA in situ) PMID:9817935
- Psma3: (TS23, RNA in situ) PMID:21267068
- Hmgn1: (TS26, RNA in situ)
- Gsn: (TS26, RNA in situ); (TS28, RNA in situ)
- Wnk1: (TS26, RNA in situ); (TS28, RNA in situ)
- Fasn: (TS23, RNA in situ) PMID:21267068
- Apom: (TS23, RNA in situ); (TS28, RNA in situ)
- Pdgfa: (TS28, knock-in reporter) PMID:25166724
- Slc39a8: (TS26, RNA in situ)
- Luzp1: (TS23, RNA in situ) PMID:21267068
- Atp6v0a4: (TS28, western) PMID:16177003; (TS28, western) PMID:11498539
- Syncrip: (TS23, RNA in situ) PMID:21267068
- Calm2: (TS26, RNA in situ); (TS28, RNA in situ)
- Kbtbd4: (TS23, RNA in situ) PMID:21267068
- Myb: (TS23, RNA in situ) PMID:21267068
- Slit2: (TS26, RNA in situ)
- Uqcr10: (TS23, RNA in situ) PMID:21267068
- Tacc3: (TS21, RNA in situ) PMID:11025203
- Gtf2h5: (TS23, RNA in situ) PMID:21267068
- Slc18a1: (TS23, RNA in situ); (TS28, RNA in situ); 2 more
- Slc17a3: (TS28, RNA in situ); (TS26, RNA in situ)
- Ca4: (TS26, RNA in situ); (TS28, RNA in situ)
- Gsk3b: (TS28, knock-in reporter)
- Irx1: (TS23, RNA in situ)
- Actl6a: (TS23, RNA in situ) PMID:21267068
- Cyp4a12a: (TS28, RNA in situ)
- Snrnp40: (TS23, RNA in situ) PMID:21267068
- Lgmn: (TS28, immunohistochemistry) PMID:12775715
- Dpy30: (TS23, RNA in situ) PMID:21267068
- Csrp1: (TS28, RNA in situ); (TS26, RNA in situ); 1 more
- Sema4g: (TS23, RNA in situ) PMID:21267068; (TS22, RNA in situ) PMID:10495281
- Lef1: (TS23, immunohistochemistry) PMID:21523854; (TS26, RNA in situ)
- Sostdc1: (TS27, knock-in reporter) PMID:17943079; (TS26, RNA in situ)
- Gbp6: (TS23, RNA in situ) PMID:21267068
- Slc5a3: (TS28, RNA in situ); (TS26, RNA in situ)
- Prkci: (TS24, RNA in situ) PMID:16931174; (TS22, RNA in situ) PMID:16931174
- Elavl1: (TS23, RNA in situ)
- Tcf21 (transcription factor 21): (TS23, RNA in situ)
- Pdgfrb (platelet derived growth factor receptor, beta polypeptide): (TS28, RNA in situ) PMID:35037469; (TS22, RNA in situ) PMID:12598306
- Gpi1 (glucose-6-phosphate isomerase 1): (TS28, RNA in situ); (TS26, RNA in situ)
- Vim: (TS28, RNA in situ); (TS26, RNA in situ)
- Slc7a13: (TS26, RNA in situ); (TS28, RNA in situ)
- L1cam: (TS28, RNA in situ)
- Afp: (TS26, RNA in situ)
- Crlf1: (TS23, RNA in situ) PMID:21267068
- Sema3c (sema domain, immunoglobulin domain (Ig), short basic domain, secreted, (semaphorin) 3C): (TS26, RNA in situ)
- Cldn6: (TS28, RNA in situ); (TS23, RNA in situ)
- Akr1b7: (TS26, RNA in situ) PMID:16498405; (TS26, RNA in situ)
- Sfrp2: (TS26, RNA in situ); (TS26, RNA in situ) PMID:9853965; 1 more
- Hoxc10 (homeobox C10): (TS22, RNA in situ) PMID:9510030; (TS23, RNA in situ) PMID:9510030
- Rprm: (TS23, RNA in situ) PMID:21267068
- Slc4a1: (TS26, RNA in situ)
- Dhcr24: (TS23, RNA in situ) PMID:21267068
- Sel1l3: (TS23, RNA in situ) PMID:21267068
- Calb1: (TS28, immunohistochemistry); (TS25, immunohistochemistry) PMID:30189195; 4 more
- Slc32a1: (TS23, RNA in situ)
- Slc5a1: (TS26, RNA in situ); (TS28, RNA in situ)
- Dcun1d5: (TS23, RNA in situ) PMID:21267068
- Trib1: (TS23, RNA in situ) PMID:21267068
- Cldn10: (TS26, RNA in situ); (TS28, RNA in situ)
- Polr2h (polymerase (RNA) II (DNA directed) polypeptide H): (TS23, RNA in situ) PMID:21267068
- Ca2: (TS28, RNA in situ); (TS26, RNA in situ)
- Gk: (TS28, RNA in situ); (TS23, RNA in situ)
- Rhbg (Rh family B glycoprotein): (TS28, RNA in situ)
- Slc19a1: (TS26, RNA in situ); (TS28, RNA in situ)
- Dctpp1: (TS23, RNA in situ) PMID:21267068
- Macroh2a1: (TS26, RNA in situ)
- Slc1a1: (TS26, RNA in situ); (TS28, RNA in situ)
- Slc22a12: (TS28, RNA in situ); (TS28, knock-in reporter); 1 more
- Ano1: (TS23, RNA in situ)
- Tmod3: (TS26, RNA in situ)
- Snrpg: (TS23, RNA in situ) PMID:21267068
- Aadac: (TS26, RNA in situ); (TS23, RNA in situ); 1 more
- Pdxk: (TS23, RNA in situ) PMID:21267068
- Slc38a3: (TS26, RNA in situ)
- Timm8b: (TS23, RNA in situ) PMID:21267068
- Ca8 (carbonic anhydrase 8): (TS22, RNA in situ) PMID:17626619
- Chst3: (TS28, knock-in reporter)
- Col4a5 (collagen, type IV, alpha 5): (TS23, RNA in situ)
- Fabp3: (TS26, RNA in situ); (TS28, RNA in situ)
- Slc9a2: (TS26, RNA in situ)
- Mapt: (TS28, RNA in situ); (TS26, RNA in situ)
- Spry1: (TS22, RNA in situ) PMID:11731251
- Cideb: (TS23, RNA in situ)
- Mcm7 (minichromosome maintenance complex component 7): (TS26, RNA in situ)
- Riox2: (TS23, RNA in situ) PMID:21267068
- Mmgt1: (TS23, RNA in situ) PMID:21267068
- Cyp27b1: (TS27, RNA in situ)
- Tes: (TS23, RNA in situ)
- 9230104K21Rik: (TS23, RNA in situ)
- Rdh16f2: (TS23, RNA in situ)
- Sod1: (TS24, immunohistochemistry) PMID:18716442
- Hoxb6: (TS23, RNA in situ) PMID:21267068
- Pipox: (TS23, RNA in situ); (TS28, RNA in situ)
- Mif: (TS26, RNA in situ)
- Bmp3 (bone morphogenetic protein 3): (TS21, RNA in situ) PMID:9056639
- Umod: (TS28, immunohistochemistry); (TS28, RNA in situ)
- Cdh11: (TS28, RNA in situ); (TS23, RNA in situ); 1 more
- Arg2 (arginase type II): (TS23, RNA in situ) PMID:21267068
- Clcnka: (TS28, RNA in situ); (TS26, RNA in situ)
- Zeb1: (TS23, RNA in situ)
- Scrib: (TS26, immunohistochemistry) PMID:20843830
- Hey1: (TS26, RNA in situ)
- Ntrk3: (TS23, RNA in situ) PMID:8223273
- Serpina10: (TS23, RNA in situ)
- Niban1 (niban apoptosis regulator 1): (TS23, RNA in situ)
- Kcnj1: (TS23, RNA in situ); (TS28, RNA in situ); 1 more
- Papss2: (TS23, RNA in situ)
- Aldh4a1: (TS26, RNA in situ); (TS28, RNA in situ)
- Lrp2: (TS28, RNA in situ); (TS26, RNA in situ); 1 more
- Esr1 (estrogen receptor 1 (alpha)): (TS22, RNA in situ) PMID:10330493; (TS24, RNA in situ) PMID:10330493
- Pcp4: (TS26, RNA in situ)
- Rnf186: (TS23, RNA in situ)
- Hnf4a: (TS23, RNA in situ); (TS28, RNA in situ)
- Adgre5: (TS28, knock-in reporter)
- Clic6: (TS23, RNA in situ)
- Synpo: (TS28, RNA in situ); (TS23, RNA in situ)
- Gja1: (TS23, RNA in situ); (TS22, immunohistochemistry) PMID:1425357
- Cyb5b: (TS23, RNA in situ) PMID:21267068
- Gnl3: (TS23, RNA in situ) PMID:21267068
- Igf1 (insulin-like growth factor 1): (TS23, RNA in situ)
- Tgfbi: (TS23, RNA in situ); (TS25, RNA in situ) PMID:12963107
- Cth: (TS28, immunohistochemistry) PMID:15038791
- S100g: (TS27, RNA in situ); (TS26, RNA in situ); 2 more
- C2: (TS23, RNA in situ)
- Lamc1: (TS26, RNA in situ)
- Atp6v1e1: (TS28, RNA in situ); (TS26, RNA in situ); 1 more
- Col9a1: (TS23, RNA in situ)
- Dcdc2a: (TS26, RNA in situ)
- Ipo13: (TS23, RNA in situ) PMID:21267068
- Zeb2: (TS26, RNA in situ)
- Acadm: (TS26, RNA in situ); (TS28, RNA in situ)
- Foxp2: (TS23, RNA in situ) PMID:21267068
- Sv2b: (TS23, RNA in situ) PMID:21267068
- Tars1: (TS23, RNA in situ) PMID:21267068
- Acox2 (acyl-Coenzyme A oxidase 2, branched chain): (TS28, RNA in situ)
- Myct1: (TS23, RNA in situ)
- Aktip: (TS26, RNA in situ)
- Krt18: (TS26, RNA in situ); (TS28, RNA in situ)
- Syisl: (TS23, RNA in situ)
- Gucy1a1: (TS26, RNA in situ)
- Cdk4: (TS28, RNA in situ); (TS26, RNA in situ)
- Slc27a6: (TS23, RNA in situ) PMID:21267068
- Adipor2 (adiponectin receptor 2): (TS28, knock-in reporter)
- Syne4: (TS26, RNA in situ)
- Lgals1: (TS23, RNA in situ)
- Susd3: (TS23, RNA in situ)
- Tnnc1 (troponin C, cardiac/slow skeletal): (TS26, RNA in situ); (TS28, RNA in situ)
- Prokr1: (TS28, RNA in situ)
- Pamr1: (TS26, RNA in situ)
- Ltbp1: (TS23, RNA in situ)
- Actc1: (TS28, RNA in situ); (TS26, RNA in situ)
- Stard4: (TS23, RNA in situ)
- Trp53bp2: (TS28, RNA in situ)
- Mdh2: (TS28, RNA in situ)
- Sost: (TS27, knock-in reporter) PMID:23994639
- Fibcd1: (TS23, RNA in situ) PMID:21267068
- Tbc1d8: (TS23, RNA in situ) PMID:21267068; (TS26, RNA in situ)
- Kcnk1: (TS26, RNA in situ); (TS28, RNA in situ)
- Ttc4: (TS23, RNA in situ) PMID:21267068
- Mir9-2hg: (TS23, RNA in situ)
- Neo1: (TS22, RNA in situ) PMID:9441666
- Nuak1: (TS26, RNA in situ)
- Negr1: (TS26, RNA in situ); (TS28, RNA in situ)
- Cxcl12: (TS28, RNA in situ); (TS26, RNA in situ)
- Dlst: (TS26, RNA in situ); (TS28, RNA in situ)
- Slc12a3: (TS26, RNA in situ); (TS28, RNA in situ)
- Fgf8 (fibroblast growth factor 8): (TS23, RNA in situ) PMID:21267068
- Dpep1: (TS23, RNA in situ)
- Zfp87: (TS26, RNA in situ)
- Ehbp1l1 (EH domain binding protein 1-like 1): (TS23, RNA in situ)
- Mapk1: (TS21, immunohistochemistry) PMID:35216141
- Vegfa: (TS28, RNA in situ); (TS26, RNA in situ)
- Col3a1: (TS23, RNA in situ)
- Timcc: (TS23, RNA in situ) PMID:21267068
- Hoxc5: (TS23, RNA in situ) PMID:21267068
- Erap1: (TS28, knock-in reporter)
- Bub1b: (TS23, RNA in situ) PMID:21267068
- Cited2: (TS26, RNA in situ) PMID:16498405
- Fgfbp1 (fibroblast growth factor binding protein 1): (TS28, RNA in situ)
- Slc43a3: (TS24, RNA in situ) PMID:11704567
- Cldn8: (TS23, RNA in situ); (TS26, RNA in situ); 1 more
- Atp10a (ATPase, class V, type 10A): (TS28, RNA in situ) PMID:11015572; (TS25, RNA in situ) PMID:11015572
- Aldob: (TS28, RNA in situ); (TS26, RNA in situ)
- Nup43: (TS23, RNA in situ) PMID:21267068
- Mboat1: (TS26, RNA in situ)
- Etv5: (TS26, RNA in situ)
- P3h2: (TS26, RNA in situ)
- Lmbr1l: (TS28, knock-in reporter)
- Gas5: (TS26, RNA in situ)
- Gcsh: (TS26, RNA in situ)
- Rassf2: (TS23, RNA in situ)
- 4833412E19Rik: (TS23, RNA in situ)
- Sema3f: (TS23, RNA in situ) PMID:21267068
- Nox4: (TS28, RT-PCR) PMID:16775014
- Slc26a4 (solute carrier family 26, member 4): (TS28, western) PMID:16177003; (TS28, RNA in situ)
- Tgfb1i1: (TS23, RNA in situ)
- Ugt2b34: (TS28, RNA in situ); (TS26, RNA in situ)
- Smad1: (TS23, RNA in situ) PMID:14656760
- Atp8a1: (TS28, knock-in reporter); (TS25, RNA in situ) PMID:11015572
- Sox7: (TS23, RNA in situ)
- Slc40a1: (TS28, knock-in reporter)
- Pter: (TS23, RNA in situ); (TS26, RNA in situ); 1 more
- Vill: (TS28, RNA in situ)
- Pgm2l1: (TS23, RNA in situ) PMID:21267068
- Dusp9: (TS28, knock-in reporter) PMID:16135819
- Clcnkb: (TS28, RNA in situ); (TS26, RNA in situ)
- Ndel1: (TS28, RNA in situ)
- Mtss1: (TS28, RNA in situ) PMID:21406566; (TS28, RNA in situ) PMID:12482861
- Vldlr: (TS23, RNA in situ) PMID:21267068; (TS23, RNA in situ)
- Lgr4: (TS24, RNA in situ) PMID:21523854
- Pla2g4a: (TS26, RNA in situ)
- Gas2: (TS21, immunohistochemistry) PMID:10049561
- Exosc7: (TS23, RNA in situ) PMID:21267068
- Gm2a: (TS26, RNA in situ); (TS28, RNA in situ)
- Cgref1: (TS28, RNA in situ); (TS23, RNA in situ)
- Cdh6: (TS23, RNA in situ); (TS26, RNA in situ)
- Inpp4a: (TS26, RNA in situ)
- Me2: (TS23, RNA in situ)
- Mtx1 (metaxin 1): (TS23, RNA in situ) PMID:21267068
- Stk39: (TS28, western) PMID:21907141; (TS28, immunohistochemistry) PMID:21907141
- Dnm3os: (TS23, RNA in situ)
- Fyn: (TS26, RNA in situ)
- Ptn: (TS23, RNA in situ)
- Slc9a6: (TS28, knock-in reporter)
- Srfbp1: (TS23, RNA in situ) PMID:21267068
- Eps8l2: (TS26, RNA in situ)
- E2f7: (TS23, RNA in situ) PMID:21267068
- Rem1: (TS23, RNA in situ)
- Col6a3: (TS23, RNA in situ)
- Fgfr2: (TS21, immunohistochemistry) PMID:35216141; (TS26, RNA in situ)
- Cycs: (TS26, RNA in situ); (TS28, RNA in situ)
- Tesc: (TS23, RNA in situ)
- Skil: (TS21, RNA in situ) PMID:8834472
- Fzd1: (TS28, knock-in reporter)
- Gja3: (TS26, RNA in situ)
- Slco1a1: (TS28, RNA in situ); (TS26, RNA in situ)
- 0610005C13Rik: (TS28, RNA in situ); (TS25, RNA in situ); 1 more
- Sned1: (TS25, RNA in situ) PMID:15162516; (TS22, RNA in situ) PMID:15162516
- Fgf1: (TS26, RNA in situ)
- Col14a1: (TS23, RNA in situ)
- Slc6a18: (TS28, RNA in situ); (TS26, RNA in situ)
- Slc22a1 (solute carrier family 22 (organic cation transporter), member 1): (TS26, RNA in situ)
- Mtor (mechanistic target of rapamycin kinase): (TS21, immunohistochemistry) PMID:35216141
- Ung: (TS23, RNA in situ) PMID:21267068
- Ppm1f: (TS28, knock-in reporter)
- Tgm5: (TS23, RNA in situ)
- Rtbdn: (TS26, RNA in situ)
- Retreg1: (TS26, RNA in situ)
- Scnn1g: (TS26, RNA in situ); (TS28, RNA in situ)
- Bub1: (TS23, RNA in situ) PMID:21267068
- Gsr: (TS26, RNA in situ)
- Mlxipl: (TS28, RNA in situ)
- Esrrg: (TS28, knock-in reporter)
- Slc4a4: (TS26, RNA in situ); (TS28, RNA in situ)
- Lad1: (TS23, RNA in situ) PMID:21267068
- Pepd: (TS28, RNA in situ)
- Slc2a5: (TS26, RNA in situ)
- Wnk4: (TS23, RNA in situ) PMID:21267068; (TS26, RNA in situ); 1 more
- Ddx17: (TS23, RNA in situ) PMID:21267068
- Slc6a19: (TS26, RNA in situ); (TS28, RNA in situ)
- Ugt1a2: (TS26, RNA in situ); (TS28, RNA in situ)
- Prxl2a (peroxiredoxin like 2A): (TS23, RNA in situ) PMID:21267068
- Dll1: (TS23, RNA in situ); (TS23, RNA in situ) PMID:10473134; 4 more
- Itgb6: (TS25, RNA in situ) PMID:11095652
- Cdh2: (TS23, RNA in situ) PMID:21267068
- Capn7: (TS28, knock-in reporter)
- Tinf2: (TS23, RNA in situ) PMID:21267068
- Ube2k (ubiquitin-conjugating enzyme E2K): (TS21, immunohistochemistry) PMID:35216141
- Phf13: (TS23, RNA in situ) PMID:21267068
- Fat3: (TS23, RNA in situ) PMID:21267068
- Slc34a1: (TS28, RNA in situ); (TS26, RNA in situ)
- Cldn19: (TS26, RNA in situ)
- Cdk5r1: (TS26, western) PMID:27479491; (TS27, western) PMID:27479491; 1 more
- Whrn: (TS22, RNA in situ) PMID:16434480; (TS24, RNA in situ) PMID:16434480
- Dkk2: (TS26, RNA in situ)
- Ldha: (TS26, RNA in situ); (TS28, RNA in situ)
- Lbx2: (TS22, RNA in situ) PMID:10473138; (TS21, RNA in situ) PMID:10473138
- Cd2bp2: (TS22, RNA in situ) PMID:26082520
- Got2: (TS26, RNA in situ)
- Col4a1: (TS26, RNA in situ)
- Myo5b (myosin VB): (TS26, RNA in situ); (TS23, RNA in situ) PMID:21267068
- Atp6v1b1 (ATPase, H+ transporting, lysosomal V1 subunit B1): (TS28, RNA in situ)
- Boc: (TS23, RNA in situ) PMID:11891987
- Cyp2j5 (cytochrome P450, family 2, subfamily j, polypeptide 5): (TS28, RNA in situ) PMID:10364221
- Bach2: (TS23, RNA in situ)
- Slc7a9: (TS26, RNA in situ); (TS28, RNA in situ)
- Slco2a1: (TS23, RNA in situ)
- Anxa13: (TS26, RNA in situ)
- Hoxc11: (TS22, RNA in situ) PMID:9510030
- Hand1: (TS23, RNA in situ)
- Mllt6: (TS25, RNA in situ) PMID:21170927
- Ak4: (TS26, RNA in situ)
- Olfml3: (TS23, RNA in situ); (TS28, RNA in situ); 1 more
- Egr1: (TS23, RNA in situ)
- Acaa2: (TS28, RNA in situ); (TS26, RNA in situ)
- Cep68: (TS23, RNA in situ) PMID:21267068
- Cdh1 (cadherin 1): (TS26, RNA in situ)
- Met: (TS22, RNA in situ) PMID:8408200
- Adgrg1: (TS26, RNA in situ); (TS28, RNA in situ)
- Slc16a1: (TS21, immunohistochemistry) PMID:41673303
- Sord: (TS23, RNA in situ); (TS28, RNA in situ)
- Rgs5: (TS23, RNA in situ); (TS22, RNA in situ) PMID:12598306
- Sdc1: (TS26, RNA in situ) PMID:1644217
- Adamts10: (TS23, RNA in situ) PMID:15355968
- Ezr: (TS26, RNA in situ); (TS28, RNA in situ)
- Slc6a13: (TS26, RNA in situ); (TS28, RNA in situ); 1 more
- Slc25a3: (TS28, RNA in situ); (TS26, RNA in situ)
- Slc14a2: (TS26, RNA in situ)
- Twsg1: (TS28, RNA in situ) PMID:11420619
- Ilk: (TS25, immunohistochemistry) PMID:15831470
- Usf1: (TS23, RNA in situ) PMID:21267068
- Csnk1a1: (TS26, RNA in situ)
- Coxfa4: (TS26, RNA in situ); (TS28, RNA in situ)
- Trib2: (TS26, RNA in situ)
- Sema3g: (TS26, RNA in situ) PMID:16498405
- Rora: (TS26, RNA in situ)
- Slc4a11: (TS26, RNA in situ)
- Tardbp: (TS28, knock-in reporter) PMID:20040602
- Slc25a5: (TS26, RNA in situ); (TS28, RNA in situ)
- Aqp6: (TS28, RNA in situ)
- Pkd2: (TS23, RNA in situ) PMID:10781953; (TS28, immunohistochemistry) PMID:10409293; 4 more
- Iars1: (TS23, RNA in situ) PMID:21267068
- Dync1i1: (TS23, RNA in situ) PMID:21267068
- Tinag: (TS26, RNA in situ); (TS28, RNA in situ)
- Tonsl: (TS23, RNA in situ) PMID:21267068
